nephronophthisis 15
Drosophila melanogaster, Alliance of Genome Resources disease annotations

A nephronophthisis that has material basis in homozygous or compound heterozygous mutation in the CEP164 gene on chromosome 11q.

Identifier: DOID:0111123
Synonyms: CEP164-RELATED CONDITION; NPHP15
Parent terms: is a nephronophthisis
Evidence codes: IEA electronic annotation

Associated genes (1):
- Cep164 (centrosomal protein 164): implicated via orthology, IEA based on CEP164 (Hsa)
